# AGCUGCC

Organism: Gallus gallus
Source: miEAA, miRBase Seed family mature

microRNAs (1):
- gga-miR-22-3p
